Organism: Arabidopsis thaliana
Source: Gene Ontology annotations
Aspect: biological process
Evidence codes: IBA biological aspect of ancestor; IGI genetic interaction; IMP mutant phenotype

Genes annotated directly (4):
- AT2G25625 (histone deacetylase-like protein): acts upstream of or within, IMP PMID:25538186 | involved in, IBA
- AT3G23020 (Tetratricopeptide repeat (TPR)-like superfamily protein): acts upstream of or within, IGI with AT5G55580 PMID:32779277
- AT5G55580 (Mitochondrial transcription termination factor family protein): acts upstream of or within, IMP PMID:32779277
- PUB4 (RING/U-box superfamily protein with ARM repeat domain-containing protein): acts upstream of or within, IGI with FC2 PMID:26494759

GO term: chloroplast disassembly
The disaggregation of a chloroplast into its constituent components.
Identifier: GO:1904821
Parent terms: is a chloroplast organization; is a organelle disassembly
